abnormal cell size
Schizosaccharomyces pombe, PomBase single-locus phenotype annotations

A cell morphology phenotype in which a cell has a volume or dimensions that differ from normal.

Identifier: FYPO:0001127
Parent terms: is a abnormal cell morphology
Child terms with annotated genes: small cell (126); thin cell (4); increased cell diameter (126); increased cell length (956); increased vegetative cell shrinkage (1); increased cell size (975)
Further genes annotated only to more specific terms: 1106

Genes whose perturbation gives this phenotype (2):
- mis4 (adherin Mis4): mis4-242 (amino_acid_mutation, Not assayed or wild type, microscopy) PMID:39916665
- rad60 (DNA repair protein, SUMO-related Rad60): rad60-E380R (amino_acid_mutation, Not assayed or wild type, cell growth assay) PMID:19363481
